Organism: Homo sapiens
Source: DisGeNET, all sources
Class: Finding

Score 0.1 to 0.3 (7):
BCKDHA, BCKDHB, DBT, HMGCL, PAH, PCCA, PCCB

Disease: Increased level of hippuric acid in urine
UMLS: C4703632
